PMC7892431 F1
Homo sapiens, Enrichr library PFOCR Pathways 2023

Study: PMC7892431
Set type: genes read from a pathway figure of a published paper
Resource: https://pfocr.wikipathways.org/

Genes (10):
- CASP8 (caspase 8)
- IRF3 (interferon regulatory factor 3)
- IRF7 (interferon regulatory factor 7)
- MAVS (mitochondrial antiviral signaling protein)
- MYD88 (MYD88 innate immune signal transduction adaptor)
- NLRP3 (NLR family pyrin domain containing 3)
- TBK1 (TANK binding kinase 1)
- TLR3 (toll like receptor 3)
- TLR7 (toll like receptor 7)
- TLR8 (toll like receptor 8)
